Organism: Homo sapiens
Source: DSigDB
Evidence: Therapeutic Target Database

Inhibitor (7):
CA1, CA12, CA14, CA2, CA4, CA6, CA9

Compound: coumarin
